Phenotype: Decreased urinary biopterin level
Species: Homo sapiens
Database: Human Phenotype Ontology gene annotations
Description: The amount of biopterin in the urine, normalized for urine concentration, is below the lower limit of normal.
Identifier: HP:0040417
Parent terms: is a Abnormal urinary nitrogen compound level

Genes with this phenotype in their diseases (1):
- GCH1 (GTP cyclohydrolase 1): GTP cyclohydrolase I deficiency with hyperphenylalaninemia (OMIM:233910, 1/1)
